# prostate gland intraepithelial neoplasia cell line

Organism: Homo sapiens
Source: Harmonizome dataset TISSUES Text-mining Tissue Protein Expression Evidence Scores
Set type: tissue
Association: protein-tissue associations from automated text-mining of biomedical literature
Measurement: association by text-mining

Prostatic intraepithelial neoplasia (PIN) is a microscopic lesion in the prostate which is thought to be a precursor to prostate cancer. (BRENDA Tissue and Enzyme Source Ontology, BTO_0004499)

Genes (25):
- SLC43A1 (solute carrier family 43 member 1)
- OR51E2 (olfactory receptor family 51 subfamily E member 2)
- DYNLL1 (dynein light chain LC8-type 1)
- ASIC1 (acid sensing ion channel subunit 1)
- CDKN2C (cyclin dependent kinase inhibitor 2C)
- BNIP3 (BCL2 interacting protein 3)
- APOD (apolipoprotein D)
- CASP6 (caspase 6)
- AMACR (alpha-methylacyl-CoA racemase)
- EPHB3 (EPH receptor B3)
- EPHA4 (EPH receptor A4)
- FOXL2 (forkhead box L2)
- HSD17B6 (hydroxysteroid 17-beta dehydrogenase 6)
- CYP1B1 (cytochrome P450 family 1 subfamily B member 1)
- FOLH1 (folate hydrolase 1)
- ITGB2 (integrin subunit beta 2)
- MGP (matrix Gla protein)
- FST (follistatin)
- FASN (fatty acid synthase)
- MNX1 (motor neuron and pancreas homeobox 1)
- AHR (aryl hydrocarbon receptor)
- CHGA (chromogranin A)
- PLAU (plasminogen activator, urokinase)
- CASP9 (caspase 9)
- TIMP1 (TIMP metallopeptidase inhibitor 1)
